GO term: acetyl-CoA carboxylase activity
Species: Pseudomonas aeruginosa PAO1
Database: Gene Ontology annotations
Description: Catalysis of the reaction: ATP + acetyl-CoA + HCO3- = ADP + phosphate + malonyl-CoA.
Identifier: GO:0003989
Parent terms: is a CoA carboxylase activity
Aspect: molecular function
Evidence codes: IBA biological aspect of ancestor; IEA electronic annotation

Genes annotated directly (4):
- accA (acetyl-CoA carboxylase carboxyltransferase subunit alpha): enables, IEA
- accB (acetyl-CoA carboxylase biotin carboxyl carrier protein subunit): enables, IEA; IBA
- accD (acetyl-CoA carboxylase carboxyltransferase subunit beta): enables, IEA
- PA0493 (acetyl-CoA carboxylase biotin carboxyl carrier protein subunit): enables, IEA

Genes annotated directly: enables, IBA (4):
accC, PA0494, PA1400, PA5436
